# ELK3

Organism: Homo sapiens
Source: miEAA, TransmiR Transcription factors precursor

microRNAs (48):
hsa-mir-10396a, hsa-mir-103a-1, hsa-mir-103a-2, hsa-mir-106b, hsa-mir-1236, hsa-mir-1302-10, hsa-mir-1302-11, hsa-mir-1302-2, hsa-mir-1302-3, hsa-mir-1307, hsa-mir-155, hsa-mir-21, hsa-mir-25, hsa-mir-2909, hsa-mir-3162, hsa-mir-3165, hsa-mir-3173, hsa-mir-3648-2, hsa-mir-3909, hsa-mir-4295, hsa-mir-4520-2, hsa-mir-4657, hsa-mir-4730, hsa-mir-4745, hsa-mir-4748,
hsa-mir-4755, hsa-mir-4782, hsa-mir-4999, hsa-mir-5089, hsa-mir-611, hsa-mir-638, hsa-mir-6505, hsa-mir-6514, hsa-mir-6529, hsa-mir-663a, hsa-mir-6743, hsa-mir-6751, hsa-mir-6791, hsa-mir-6793, hsa-mir-6797, hsa-mir-6812, hsa-mir-6837, hsa-mir-6844, hsa-mir-6859-1, hsa-mir-6859-3, hsa-mir-6869, hsa-mir-6883, hsa-mir-93
